Zfp385a
Mus musculus, miEAA, NPInter mature

microRNAs (3):
- mmu-miR-1894-3p
- mmu-miR-1982-3p
- mmu-miR-140-3p
